Disease: brachydactyly type A2
Species: Homo sapiens
Database: GenCC gene-disease validity submissions
Identifier: MONDO:0007216

Genes (3):
- BMPR1B (bone morphogenetic protein receptor type 1B): strong (autosomal dominant, Labcorp Genetics (formerly Invitae)) PMID:14523231 PMID:16957682; supportive (autosomal dominant, Orphanet) PMID:14523231; definitive (autosomal recessive, G2P) PMID:14523231 PMID:18203755; strong (autosomal dominant, PanelApp Australia) PMID:14523231 PMID:15805157
- GDF5 (growth differentiation factor 5): supportive (autosomal dominant, Orphanet) PMID:16014698
- BMP2 (bone morphogenetic protein 2): limited (unknown, Labcorp Genetics (formerly Invitae)) PMID:16109715 PMID:18812404; supportive (autosomal dominant, Orphanet) PMID:19327734 PMID:24710560; strong (autosomal dominant, PanelApp Australia) PMID:29198724
